Transcription factor: ZNF616 (zinc finger protein 616)
Species: Homo sapiens
Database: ChEA3 tissue library, retina
Content: genes co-expressed with the factor in samples of this tissue

Co-expressed genes (300):
ZNF776, ZNF836, ZNF649, CBFA2T2, ZNF134, NEXMIF, ZNF549, CECR2, ZNF253, ZNF615, ZNF587, ZNF254, ZNF507, ZNF737, ZNF772, ZNF606, ZC3H12B, DYRK1A, ZNF181, LLNLF-187D8.1, ZNF763, ZNF334, ZNF417, ZNF844, ZNF230,
ZNF160, ZNF624, ZFP14, ZNF614, ZNF551, ZNF586, HUNK, BRWD3, GRK3, ZNF8, RALGAPA2, EIF4ENIF1, ZNF841, LRRC37B, CARD8, ZNF154, VEZF1, LRRC37BP1, ZNF136, ZNF529, ZNF264, ZIK1, ZNF43, ZNF570, C21orf91,
ZNF302, ZNF211, ZNF83, TMEM170A, TTC3, DEPDC5, ZNF329, ZNF260, ZNF491, MYT1, GPRASP3, KDM6A, ZNF461, TM2D3, ZNF350, PAK5, CASC3, MSI2, ZKSCAN8, ZNF227, ZNF568, ATRX, ZNF224, SECISBP2L, ZNF382,
ZNF577, ZNF583, SCAND2P, ZNF439, ZNF93, CHD6, DPY19L3, ZNF528, ZNF112, ZNF71, RPGR, ZNF418, ZNF582, ZFP30, KIZ, GDPD1, CEP95, PDE9A, SON, ARMCX4, ZNF558, ZNF671, ZNF781, ZNF790, AFF2,
SETBP1, C22orf39, CTD-2245F17.3, HELZ, ZNF420, ZNF337, ZNF320, GABRQ, ZNF613, TAB3, TRAPPC2, ZNF226, LSM14A, TUBGCP4, HYDIN2, ZNF559, CRKL, MTMR3, ADNP, TTLL9, LARGE1, ZNF610, PAK3, HPS4, ZNF397,
SYNRG, ZNF555, ZNF780B, RP5-981L23.2, ZNF626, LIN52, ZNF814, PHF21B, ZNF641, ZNF432, DET1, ABAT, FAM227A, ZNF304, ZNF285, LRRC74BNL, ZFP3, ZNF135, DNAAF9, TFCP2, ITSN1, AC000095.12, MUPP, PKNOX1, YPEL1,
HMGN1, POLI, ZNF627, ZNF180, AC074141.3, ZNF609, BRWD1, ZIM2, ZNF816, ZNF546, MROH8, SEPTIN6, VN1R108P, ZNF791, TRAPPC13P1, RBM39, DLG3, ZNF578, KCNAB3, THOC2, ZNF708, RRN3P1, PPM1E, FAM217B, OARD1,
ZNF30, PRDM2, ARIH1, RALGAPB, NCOA6, RFPL3S, PRPF38A, BCOR, LRRC28, PAXBP1, ZNF701, SIN3A, JAM2, RNF111, ZNF521, SPATA6, ZNF711, PIAS1, NCBP3, ADARB1, OFD1, NLGN4X, MMD, IQCN, ZMAT1,
PIK3C3, TCEAL7, PCDH11X, ZNF765, ZNF548, SS18L1, PCMTD2, EPB41, ZKSCAN2, ARID3B, BCLAF3, ZNF569, ZNF433, RAB39B, ZNF132, ZNF880, ZNF274, ZNF234, KMT2E, TARS3, RFPL2, KCTD15, RPRD1B, ZNF443, VMA12,
RNF38, NRIP1, HSDL1, PRPSAP1, NLRP2, RP11-255H23.2, HEMK2, ZNF709, WSB1, ATP9A, APOOL, GOSR1, PPM1D, TTI1, ZNF652, SEZ6L, ZNF550, ELMO2, TAF1, ULK2, ZNF536, ZNF155, ZIC3, STARD9, RIBC2,
SPIN3, RPRD2, ZNF792, SMIM17, TTC28, ZNF808, ZNF419, GOLGA6L9, IRGQ, ZNF415, ZNF594, LTN1, TOX3, CTD-3018O17.5, ASXL3, LRRC37A3, CBLL1, HERC2P9, ZNF221, ARNT, CRYZL1, WNK3, ZNF543, NKD1, ZNF331,
SYNJ1, YLPM1, ZNF385C, ERVK3-1, ZNF343, CFAP52, PHF10, BPTF, RFX7, ONECUT1, PTPRA, BTBD3, TCP10L3, UBN2, ZNF585A, LINC02210, TMX4, C17orf75, NOL4L, TMOD2, PRR14L, RP4-669P10.19, PARP6, RHOT1, FRRS1L
